large eyes
Homo sapiens, Harmonizome dataset HPO Gene-Disease Associations

Increased size of the ocular globe (eyeball). (Human Phenotype Ontology, HP_0001090)

Link: http://compbio.charite.de/hpoweb/showterm?id=HP:0001090
Set type: phenotype
Association: gene-phenotype associations by mapping disease genes to disease phenotypes
Measurement: association by data aggregation

Genes (9):
- ARX (aristaless related homeobox)
- KCNJ1 (potassium inwardly rectifying channel subfamily J member 1)
- B3GAT3 (beta-1,3-glucuronyltransferase 3)
- PIK3R2 (phosphoinositide-3-kinase regulatory subunit 2)
- PIGV (phosphatidylinositol glycan anchor biosynthesis class V)
- POMK (protein O-mannose kinase)
- SH3PXD2B (SH3 and PX domains 2B)
- ATR (ATR checkpoint kinase)
- PSMB8 (proteasome 20S subunit beta 8)
